# 1,9-Pyrazoloanthrone

Organism: Homo sapiens
Source: DSigDB
Evidence: PubChem bioassay activity

Targets (20):
- TDP1 (tyrosyl-DNA phosphodiesterase 1): Potency 5.9569 uM; Potency 6.6838 uM; Potency 8.9125 uM; Potency 10.0 uM
- MAP3K5 (mitogen-activated protein kinase kinase kinase 5)
- STK16 (serine/threonine kinase 16)
- POLB (DNA polymerase beta): Potency 31.6228 uM
- PIM2 (Pim-2 proto-oncogene, serine/threonine kinase)
- PIM1 (Pim-1 proto-oncogene, serine/threonine kinase)
- CYP1A2 (cytochrome P450 family 1 subfamily A member 2)
- HIF1A (hypoxia inducible factor 1 subunit alpha): Potency 15.8489 uM
- ALDH1A1 (aldehyde dehydrogenase 1 family member A1): Potency 3.1623 uM
- MDM2 (MDM2 proto-oncogene)
- KLK7 (kallikrein related peptidase 7)
- MAPK1 (mitogen-activated protein kinase 1): Potency 10.0 uM
- CYP3A4 (cytochrome P450 family 3 subfamily A member 4): Potency 3.9811 uM
- PABPC1 (poly(A) binding protein cytoplasmic 1)
- NAE1 (NEDD8 activating enzyme E1 subunit 1)
- CYP2D6 (cytochrome P450 family 2 subfamily D member 6 (gene/pseudogene)): Potency 0.3981 uM
- AHR (aryl hydrocarbon receptor): Potency 29.8493 uM
- MDM4 (MDM4 regulator of p53)
- IL1B (interleukin 1 beta)
- UBE2M (ubiquitin conjugating enzyme E2 M)
